# Chagas disease

Organism: Homo sapiens
Source: Enrichr library Jensen DISEASES
Set type: genes associated with a disease
Resource: http://diseases.jensenlab.org/

Genes (32):
- 18S
- ADAM7 (ADAM metallopeptidase domain 7)
- CALR (calreticulin)
- CCR5 (C-C motif chemokine receptor 5)
- CD4 (CD4 molecule)
- CD40LG (CD40 ligand)
- CD8A (CD8 subunit alpha)
- CTSL (cathepsin L)
- CYP51A1 (cytochrome P450 family 51 subfamily A member 1)
- DECR1 (2,4-dienoyl-CoA reductase 1)
- FDFT1 (farnesyl-diphosphate farnesyltransferase 1)
- FDPS (farnesyl diphosphate synthase)
- GALP (galanin like peptide)
- HSPA4 (heat shock protein family A (Hsp70) member 4)
- IFNG (interferon gamma)
- IL4 (interleukin 4)
- LGALS3BP (galectin 3 binding protein)
- LMLN (leishmanolysin like peptidase)
- LY6E (lymphocyte antigen 6 family member E)
- MAS1L (MAS1 proto-oncogene like, G protein-coupled receptor)
- MT-CO1 (mitochondrially encoded cytochrome c oxidase I)
- MT-CO2 (mitochondrially encoded cytochrome c oxidase II)
- MT-CYB (mitochondrially encoded cytochrome b)
- MTURN (maturin, neural progenitor differentiation regulator homolog)
- NTM (neurotrimin)
- PAPOLB (poly(A) polymerase beta)
- SGO1 (shugoshin 1)
- TCN2 (transcobalamin 2)
- TNF (tumor necrosis factor)
- TNFRSF10C (TNF receptor superfamily member 10c)
- TPI1 (triosephosphate isomerase 1)
- WLS (Wnt ligand secretion mediator)
